Relations of Homo sapiens KIN in MSigDB transcription factor motif sets, through Pathway Commons

KIN has its expression controlled by CEBPA; ESRRA; NR1H4; NRF1; SF1.